Organism: Mus musculus
Source: miEAA, GO Annotations indirect mature

microRNAs (15):
- mmu-let-7b-5p
- mmu-miR-149-5p
- mmu-miR-17-5p
- mmu-miR-1971
- mmu-miR-1981-5p
- mmu-miR-19b-3p
- mmu-miR-3092-3p
- mmu-miR-3110-5p
- mmu-miR-324-3p
- mmu-miR-5125
- mmu-miR-541-5p
- mmu-miR-696
- mmu-miR-758-3p
- mmu-miR-7b-5p
- mmu-miR-9-5p

microRNA set: negative regulation of synaptic vesicle endocytosis (GO:1900243)
